abnormal tooth wear
Mus musculus, Mouse Genome Informatics, Mammalian Phenotype annotations of single-gene genotypes

change in the progression or severity of loss of tooth substance, usually resulting from abrasion, attrition and erosion acting singly or concurrently; tooth wear is a normal, age-dependent physiological process that leads to surface loss of dental hard tissues

Identifier: MP:0030458
Synonyms: abnormal dental wear
Parent terms: is a abnormal tooth hard tissue morphology
Child terms with annotated genes: abnormal tooth attrition (7)

Genes whose perturbation gives this phenotype (6):
- Amelx (amelogenin, X-linked): Amelx<tm1Msnd>/Amelx<tm1Msnd> PMID:16707492; Amelx<tm2Msnd>/Amelx<tm2Msnd> PMID:16707492; Amelx<Rgsc888>/Y PMID:20067920
- Br (brachyrrhine): Br/Br<+> PMID:8379293
- Enam (enamelin): Enam<tm1.1Jcch>/Enam<tm1.1Jcch> PMID:18252720; Enam<tm1.1Jcch>/Enam<+> PMID:18252720
- Fam20a (FAM20A, golgi associated secretory pathway pseudokinase): Fam20a<tm1Lex>/Fam20a<tm1Lex> PMID:22732358
- Grem2 (gremlin 2, DAN family BMP antagonist): Grem2<tm1Lex>/Grem2<tm1Lex> PMID:24686385
- Nectin1 (nectin cell adhesion molecule 1): Nectin1<tm1Mjd>/Nectin1<tm1Mjd> PMID:18703497

Further genes annotated to more specific terms (5):
Ambn, Mast4, Pax9, Ssu2, Tgfb1
